Organism: Pseudomonas aeruginosa PAO1
Source: Gene Ontology annotations
Aspect: cellular component
Evidence codes: IDA direct assay; IEA electronic annotation; ISS sequence or structural similarity

Genes annotated directly (6):
- pvdT (pyoverdine biosynthesis protein PvdT): part of, IEA
- PA3888: part of, ISS PMID:17660277
- PA5377: part of, IDA PMID:19919675
- PA2857: part of, IEA
- PA4594: part of, IEA
- PA3890: part of, ISS PMID:17660277

Further genes annotated to more specific terms (160):
aprF, PA0206, fliI, PA4193, PA4430, PA3188, pstC, PA3538, PA3236, PA5096, PA0157, PA3189, cysW, modB, coIII, PA5103, PA2295, PA0860, kdpB, PA3938, PA2351, aotQ, PA1811, nuoD, pvdR,
PA3828, PA5231, PA0606, PA5376, cyoD, PA0030, PA5378, PA0205, hasD, PA3187, PA4497, potC, PA3252, PA1875, pstA, cysA, atpA, PA3448, PA3891, nuoH, atpD, PA2203, PA4374, PA2678, wzt,
spuF, PA2058, PA2408, PA4455, nuoA2, PA5094, atpF, PA1809, PA2528, PA4045, PA3443, PA0313, PA3512, znuB, PA3315, PA3211, PA4502, PA3889, PA0156, nuoL, PA4503, PA1496, nuoJ, cyoC, PA3228,
pvdE, PA2307, PA3313, kdpC, PA2339, PA1697, PA4500, PA0326, hisQ, PA2059, nuoN, PA4223, PA2340, spuH, nuoF, PA0185, PA1883, PA1257, PA2327, potA2, PA4496, aotM, atpG, PA0325, PA5155,
mexB, PA4990, potB, PA1810, hisM, phnE, spuG, PA0603, PA5504, nuoI, PA1435, atpE, PA5317, PA0204, PA5388, PA2341, PA0605, mexH, cysT, PA4194, PA4461, PA1258, PA3827, PA2060, PA4974,
znuC, PA1113, nuoM, PA5216, atpB, atpC, PA1341, PA5248, PA1808, PA3383, PA4143, PA2202, PA5075, PA2811, PA5095, PA0324, PA2409, coxA, PA1876, PA3253, PA3254, PA5230, PA1340, PA4504, kdpA,
PA3316, PA4222, PA3936, opmQ, nuoB, PA3404, hitB, PA5154, atpH, wzm

GO term: transmembrane transporter complex
A transmembrane protein complex which enables the transfer of a substance from one side of a membrane to the other.
Identifier: GO:1902495
Parent terms: is a membrane protein complex; is a transporter complex
Child terms with annotated genes: cytochrome o ubiquinol oxidase complex (2); high-affinity iron permease complex (1); monoatomic ion channel complex (11); respiratory chain complex I (11); respiratory chain complex III (1); respiratory chain complex IV (2); ATPase dependent transmembrane transport complex (121); potassium:proton antiporter complex (3); macrolide transmembrane transporter complex (1); EmrE multidrug transporter complex (1); efflux pump complex (14)
